ABO blood group biosynthesis
Rattus norvegicus, Reactome, Enrichment Map gene sets

Identifier: 10186997
Note: members projected from human orthologs

Genes (3):
- Abo2 (histo-blood group ABO system transferase 2)
- Fut1 (fucosyltransferase 1)
- Fut2 (fucosyltransferase 2)
